Organism: Homo sapiens
Source: CellMarker 2.0
Tissue: Adrenal gland
Condition: normal

Marker genes (5):
- CYP17A1 (cytochrome P450 family 17 subfamily A member 1): experiment (PMID 34493726)
- SULT2A1 (sulfotransferase family 2A member 1): experiment (PMID 34493726)
- TSPAN12 (tetraspanin 12): experiment (PMID 34493726)
- STAR (steroidogenic acute regulatory protein): experiment (PMID 34493726)
- AKR1B1 (aldo-keto reductase family 1 member B): experiment (PMID 34493726)

Cell type: Zona reticularis cell, Adrenal gland
Papers: Single-nuclei transcriptomes from human adrenal gland reveal distinct cellular identities of low and high-risk neuroblastoma tumors. Nature communications 2021 (PMID 34493726)
